# unspecified (part 13 of 13)

Organism: Danio rerio
Source: Alliance of Genome Resources curated wild-type expression
Aspect: zebrafish anatomy

Annotation with this anatomy term indicates that a structure was not specified by the author.

Genes expressed here, continued:
- vezf1a: (Gastrula:75%-epiboly, RNA in situ); (Segmentation:5-9 somites, RNA in situ); 7 more
- cbx4: (Pharyngula:High-pec, RNA in situ); (Gastrula:Bud, RNA in situ); 32 more
- rps9: (Segmentation:20-25 somites, RNA in situ); (Pharyngula:Prim-15, RNA in situ); 32 more
- npas2: (Adult, nuclease protection assay) PMID:12354100; (Adult, northern) PMID:12354100
- rprd2a: (Hatching:Pec-fin, RNA in situ); (Blastula:256-cell, RNA in situ); 32 more
- sst1.1: (Pharyngula:Prim-5, RNA in situ) PMID:12049777; (Larval:Day 5, RNA in situ) PMID:12049777; 4 more
- rplp1 (ribosomal protein lateral stalk subunit P1): (Gastrula:50%-epiboly, RNA in situ); (Gastrula:90%-epiboly, RNA in situ); 32 more
- ppp6r3: (Blastula:Sphere, RNA in situ); (Cleavage:64-cell, RNA in situ); 32 more
- utp25: (Pharyngula:Prim-5, northern) PMID:16322560; (Cleavage:32-cell, RNA in situ); 42 more
- b4galt6: (Cleavage:8-cell, RNA in situ); (Gastrula:75%-epiboly, RNA in situ); 32 more
- nol11: (Pharyngula:Prim-15, RNA in situ); (Gastrula:Germ-ring, RNA in situ); 32 more
- ctdnep1a: (Gastrula:90%-epiboly, RNA in situ); (Cleavage:8-cell, RNA in situ); 32 more
- hic1: (Larval:Protruding-mouth, RNA in situ) PMID:15093138; (Segmentation:14-19 somites, RNA in situ) PMID:15093138; 4 more
- meis1b: (Pharyngula:Prim-5, RNA in situ) PMID:23554940; (Segmentation:10-13 somites, RNA in situ)
- rab11fip5b (RAB11 family interacting protein 5b (class I)): (Segmentation:5-9 somites, RNA in situ); (Blastula:Dome, RNA in situ); 32 more
- wnk3 (WNK lysine deficient protein kinase 3): (Blastula:256-cell, RNA in situ); (Zygote:1-cell, RNA in situ); 32 more
- krt15: (Segmentation:14-19 somites, RNA in situ)
- yipf3 (Yip1 domain family, member 3): (Blastula:Sphere, RNA in situ); (Hatching:Long-pec, RNA in situ); 32 more
- siah2l: (Pharyngula:Prim-5, RNA in situ); (Hatching:Long-pec, RNA in situ); 6 more
- gkap1: (Blastula:256-cell, RNA in situ); (Gastrula:Bud, RNA in situ); 32 more
- tmem126a: (Segmentation:10-13 somites, RNA in situ); (Segmentation:1-4 somites, RNA in situ); 32 more
- egfra: (Gastrula:90%-epiboly, RNA in situ) PMID:12915231; (Gastrula:50%-epiboly, RNA in situ) PMID:12915231; 4 more
- fkbp8: (Cleavage:16-cell, RNA in situ); (Segmentation:10-13 somites, RNA in situ); 32 more
- spam1: (Gastrula:Germ-ring, RNA in situ); (Gastrula:Bud, RNA in situ); 32 more
- timm10: (Segmentation:14-19 somites, RNA in situ)
- garem1: (Cleavage:16-cell, RNA in situ); (Segmentation:5-9 somites, RNA in situ); 32 more
- ywhaqb (tyrosine 3-monooxygenase/tryptophan 5-monooxygenase activation protein, theta polypeptide b): (Hatching:Long-pec, RNA in situ); (Blastula:30%-epiboly, RNA in situ); 32 more
- nudt21: (Segmentation:5-9 somites, RNA in situ); (Zygote:1-cell, RNA in situ); 32 more
- ube2l3b: (Cleavage:2-cell, RNA in situ); (Blastula:High, RNA in situ); 32 more
- zgc:77225: (Pharyngula:High-pec, RNA in situ); (Hatching:Long-pec, RNA in situ)
- pik3c3: (Hatching:Pec-fin, RNA in situ); (Blastula:High, RNA in situ); 32 more
- clec14a: (Segmentation:1-4 somites, RNA in situ) PMID:15802528
- pdia4: (Segmentation:10-13 somites, RNA in situ); (Segmentation:1-4 somites, RNA in situ); 15 more
- zfyve27: (Gastrula:90%-epiboly, RNA in situ); (Blastula:High, RNA in situ); 32 more
- poglut2: (Cleavage:16-cell, RNA in situ); (Segmentation:14-19 somites, RNA in situ); 32 more
- im:7153380 (im:7153380): (Hatching:Long-pec, RNA in situ); (Pharyngula:High-pec, RNA in situ)
- spata6: (Segmentation:1-4 somites, RNA in situ); (Segmentation:5-9 somites, RNA in situ); 1 more
- ppp2r2ab: (Segmentation:20-25 somites, RNA in situ); (Segmentation:10-13 somites, RNA in situ); 32 more
- id:ibd2846: (Segmentation:14-19 somites, RNA in situ); (Segmentation:5-9 somites, RNA in situ)
- mul1: (Blastula:High, RNA in situ); (Segmentation:10-13 somites, RNA in situ); 32 more
- adrm1: (Segmentation:20-25 somites, RNA in situ); (Gastrula:75%-epiboly, RNA in situ); 32 more
- cxxc1b: (Gastrula:Germ-ring, RNA in situ); (Pharyngula:High-pec, RNA in situ); 32 more
- chst10 (carbohydrate sulfotransferase 10): (Gastrula:Shield, RNA in situ); (Blastula:128-cell, RNA in situ); 32 more
- arglu1b: (Blastula:Sphere, RNA in situ); (Gastrula:Germ-ring, RNA in situ); 32 more
- pacs1a: (Cleavage:2-cell, RNA in situ); (Hatching:Long-pec, RNA in situ); 32 more
- rdh8b: (Hatching:Pec-fin, RT-PCR) PMID:15026171; (Pharyngula:Prim-5, RT-PCR) PMID:15026171; 4 more
- sb:cb861: (Pharyngula:High-pec, RNA in situ); (Hatching:Long-pec, RNA in situ)
- tie1 (tyrosine kinase with immunoglobulin-like and EGF-like domains 1): (Larval:Protruding-mouth, RNA in situ) PMID:12539040; (Pharyngula:Prim-5, RNA in situ) PMID:18653748; 1 more
- boka: (Zygote:1-cell, RNA in situ); (Gastrula:Bud, RNA in situ); 32 more
- gabpb2a: (Gastrula:50%-epiboly, RNA in situ); (Blastula:128-cell, RNA in situ); 32 more
- slc26a11: (Hatching:Long-pec, RNA in situ); (Segmentation:26+ somites, RNA in situ); 32 more
- arrb2a: (Pharyngula:High-pec, RNA in situ); (Pharyngula:Prim-5, RNA in situ); 5 more
- snrpa1: (Cleavage:16-cell, RNA in situ); (Blastula:256-cell, RNA in situ); 32 more
- rnf4: (Gastrula:Germ-ring, RNA in situ); (Blastula:30%-epiboly, RNA in situ); 32 more
- im:7139745: (Hatching:Long-pec, RNA in situ); (Cleavage:2-cell, RNA in situ); 32 more
- psmd5 (proteasome 26S subunit, non-ATPase 5): (Blastula:128-cell, RNA in situ); (Blastula:Sphere, RNA in situ); 32 more
- nifk: (Gastrula:Bud, RNA in situ); (Gastrula:Germ-ring, RNA in situ); 4 more
- baz1b: (Hatching:Long-pec, RNA in situ); (Cleavage:32-cell, RNA in situ); 32 more
- mef2aa: (Segmentation:1-4 somites, RNA in situ); (Segmentation:10-13 somites, RNA in situ); 2 more
- im:7149285: (Cleavage:2-cell, RNA in situ); (Gastrula:Shield, RNA in situ); 32 more
- lig3: (Blastula:512-cell, RNA in situ); (Hatching:Long-pec, RNA in situ); 32 more
- hic2: (Pharyngula:Prim-5, RNA in situ) PMID:15093138; (Segmentation:10-13 somites, RNA in situ) PMID:15093138; 4 more
- rpl21: (Segmentation:5-9 somites, RNA in situ); (Gastrula:75%-epiboly, RNA in situ); 32 more
- stc1l: (Pharyngula:Prim-15, RNA in situ); (Hatching:Long-pec, RNA in situ); 6 more
- rbm25b (RNA binding motif protein 25b): (Blastula:Oblong, RNA in situ); (Segmentation:20-25 somites, RNA in situ); 32 more
- lima1b: (Gastrula:75%-epiboly, RNA in situ); (Segmentation:26+ somites, RNA in situ); 32 more
- im:6912618: (Gastrula:50%-epiboly, RNA in situ); (Pharyngula:Prim-5, RNA in situ); 32 more
- hprt1l: (Pharyngula:Prim-25, RNA in situ); (Pharyngula:Prim-15, RNA in situ)
- apoea: (Segmentation:14-19 somites, RNA in situ)
- sema3d: (Pharyngula:Prim-5, RNA in situ) PMID:10821754; (Blastula:30%-epiboly, RNA in situ); 3 more
- atp5mf: (Hatching:Long-pec, RNA in situ); (Pharyngula:High-pec, RNA in situ); 32 more
- cdc50ab: (Cleavage:16-cell, RNA in situ); (Pharyngula:Prim-25, RNA in situ); 32 more
- amfra: (Gastrula:Bud, RNA in situ); (Segmentation:5-9 somites, RNA in situ); 32 more
- sgcg: (Adult, immunohistochemistry) PMID:12659844
- fzr1a: (Gastrula:Germ-ring, RNA in situ); (Cleavage:4-cell, RNA in situ); 32 more
- kmt2a: (Cleavage:32-cell, RNA in situ); (Segmentation:20-25 somites, RNA in situ); 32 more
- si:ch73-91k6.2: (Segmentation:26+ somites, RNA in situ); (Pharyngula:High-pec, RNA in situ); 32 more
- tia1l (cytotoxic granule-associated RNA binding protein 1, like): (Segmentation:14-19 somites, RNA in situ); (Blastula:512-cell, RNA in situ); 32 more
- wnt4: (Gastrula:50%-epiboly, RT-PCR) PMID:15630025; (Gastrula:Germ-ring, RT-PCR) PMID:15630025; 7 more
- im:6912712: (Segmentation:26+ somites, RNA in situ); (Cleavage:8-cell, RNA in situ); 32 more
- cse1l: (Cleavage:4-cell, RNA in situ); (Pharyngula:Prim-15, RNA in situ); 32 more
- gja1b: (Cleavage:8-cell, RNA in situ); (Larval:Protruding-mouth, RNA in situ) PMID:14648847; 7 more
- unc13c: (Segmentation:14-19 somites, RNA in situ)
- zgc:92664: (Cleavage:16-cell, RNA in situ); (Cleavage:4-cell, RNA in situ); 32 more
- im:7147070: (Gastrula:Shield, RNA in situ); (Gastrula:90%-epiboly, RNA in situ); 32 more
- dhrs13a.2: (Segmentation:26+ somites, RNA in situ); (Segmentation:20-25 somites, RNA in situ); 1 more
- sall3b: (Gastrula:75%-epiboly, RNA in situ); (Blastula:1k-cell, RNA in situ); 32 more
- arfip1: (Pharyngula:Prim-5, RNA in situ)
- spata4 (spermatogenesis associated 4): (Segmentation:10-13 somites, RNA in situ); (Segmentation:5-9 somites, RNA in situ); 1 more
- mttp: (Larval:Protruding-mouth, RNA in situ) PMID:18358510
- nnt: (Blastula:High, RNA in situ); (Blastula:Sphere, RNA in situ); 32 more
- wt1a: (Larval:Protruding-mouth, RNA in situ) PMID:11493543; (Segmentation:5-9 somites, RNA in situ) PMID:11493543; 8 more
- gorasp1a: (Pharyngula:High-pec, RNA in situ); (Pharyngula:Prim-25, RNA in situ); 2 more
- zgc:55781: (Cleavage:4-cell, RNA in situ); (Blastula:High, RNA in situ); 32 more
- prickle2b: (Segmentation:14-19 somites, cDNA clone) PMID:12699626; (Gastrula:90%-epiboly, RNA in situ) PMID:12699626; 5 more
- eif2a: (Gastrula:Shield, RNA in situ); (Gastrula:Bud, RNA in situ); 32 more
- wu:fq20e08: (Segmentation:5-9 somites, RNA in situ); (Gastrula:Bud, RNA in situ)
- nfkbiaa: (Hatching:Pec-fin, northern) PMID:15169890; (Pharyngula:Prim-5, northern) PMID:15169890; 10 more
- washc3: (Cleavage:2-cell, RNA in situ); (Cleavage:32-cell, RNA in situ); 32 more
- cirbpa: (Segmentation:14-19 somites, RNA in situ); (Gastrula:Bud, RNA in situ); 6 more
- dnttip2: (Gastrula:75%-epiboly, RNA in situ); (Gastrula:Shield, RNA in situ); 4 more
- mpdu1b: (Pharyngula:Prim-25, RNA in situ); (Pharyngula:Prim-15, RNA in situ); 32 more
- si:dkey-86e18.1: (Blastula:512-cell, RNA in situ); (Blastula:Dome, RNA in situ); 32 more
- myf5: (Pharyngula:Prim-5, RNA in situ) PMID:14555747; (Segmentation:10-13 somites, RNA in situ) PMID:14555747; 2 more
- en2a: (Segmentation:20-25 somites, RNA in situ) PMID:15388229; (Segmentation:20-25 somites, RNA in situ) PMID:14579372; 18 more
- uqcrh: (Blastula:Sphere, RNA in situ); (Blastula:Dome, RNA in situ); 32 more
- bet1l: (Pharyngula:Prim-25, RNA in situ); (Gastrula:Germ-ring, RNA in situ); 32 more
- notch1a: (Segmentation:10-13 somites, RNA in situ) PMID:11429294; (Segmentation:10-13 somites, RNA in situ) PMID:12050140; 6 more
- im:7137030: (Gastrula:75%-epiboly, RNA in situ); (Cleavage:8-cell, RNA in situ); 32 more
- cldnb: (Gastrula:Shield, RNA in situ); (Gastrula:Bud, RNA in situ); 4 more
- rag2: (Adult, RT-PCR) PMID:11309848; (Hatching:Long-pec, RNA in situ) PMID:11309848; 1 more
- ube2l3a: (Larval:Day 5, RNA in situ); (Segmentation:20-25 somites, RNA in situ); 7 more
- waca: (Blastula:512-cell, RNA in situ); (Gastrula:Bud, RNA in situ); 32 more
- imp4: (Gastrula:75%-epiboly, RNA in situ); (Gastrula:90%-epiboly, RNA in situ); 4 more
- cs: (Blastula:1k-cell, RNA in situ); (Segmentation:14-19 somites, RNA in situ); 32 more
- dexi: (Blastula:30%-epiboly, RNA in situ); (Gastrula:90%-epiboly, RNA in situ); 32 more
- tram2: (Pharyngula:Prim-25, RNA in situ); (Pharyngula:Prim-15, RNA in situ)
- rpl18a: (Blastula:High, RNA in situ); (Cleavage:32-cell, RNA in situ); 32 more
- med7 (mediator complex subunit 7): (Blastula:256-cell, RNA in situ); (Segmentation:5-9 somites, RNA in situ); 32 more
- bckdk: (Gastrula:Shield, RNA in situ); (Gastrula:Bud, RNA in situ); 4 more
- auh: (Blastula:Dome, RNA in situ); (Pharyngula:Prim-25, RNA in situ); 32 more
- zgc:91910: (Gastrula:Germ-ring, RNA in situ); (Zygote:1-cell, RNA in situ); 32 more
- tax1bp1b (Tax1 (human T-cell leukemia virus type I) binding protein 1b): (Blastula:128-cell, RNA in situ); (Segmentation:5-9 somites, RNA in situ); 32 more
- rnaseh2c: (Cleavage:4-cell, RNA in situ); (Gastrula:Shield, RNA in situ); 32 more
- im:6912327: (Pharyngula:High-pec, RNA in situ); (Gastrula:Bud, RNA in situ); 32 more
- tipin: (Segmentation:1-4 somites, RNA in situ); (Segmentation:10-13 somites, RNA in situ); 2 more
- rtn3: (Segmentation:14-19 somites, RNA in situ)
- enah: (Segmentation:20-25 somites, RNA in situ); (Segmentation:5-9 somites, RNA in situ)
- yes1: (Gastrula:50%-epiboly, western) PMID:15572145
- lrrc42: (Blastula:30%-epiboly, RNA in situ); (Segmentation:20-25 somites, RNA in situ); 32 more
- cdc123: (Segmentation:5-9 somites, RNA in situ); (Cleavage:64-cell, RNA in situ); 32 more
- dph6: (Blastula:256-cell, RNA in situ); (Pharyngula:Prim-15, RNA in situ); 32 more
- micall2b: (Blastula:512-cell, RNA in situ); (Segmentation:14-19 somites, RNA in situ); 32 more
- six1b: (Gastrula:90%-epiboly, RT-PCR) PMID:15254912; (Larval:Protruding-mouth, RNA in situ) PMID:15254912; 17 more
- im:7148329: (Pharyngula:High-pec, RNA in situ); (Gastrula:50%-epiboly, RNA in situ); 32 more
- tmem179ba (transmembrane protein 179Ba): (Blastula:Sphere, RNA in situ); (Gastrula:Germ-ring, RNA in situ); 32 more
- agpat3: (Segmentation:5-9 somites, RNA in situ); (Gastrula:75%-epiboly, RNA in situ); 8 more
- vegfc: (Segmentation:14-19 somites, RNA in situ) PMID:14710191; (Hatching:Long-pec, RNA in situ) PMID:14710191; 2 more
- rabggtb: (Segmentation:26+ somites, RNA in situ); (Pharyngula:Prim-15, RNA in situ); 32 more
- sack1c: (Segmentation:26+ somites, RNA in situ); (Gastrula:90%-epiboly, RNA in situ); 32 more
- atp1a1a.5: (Larval:Day 5, RNA in situ) PMID:14579377; (Segmentation:1-4 somites, RNA in situ); 6 more
- galnt4: (Blastula:Dome, RNA in situ); (Segmentation:26+ somites, RNA in situ); 32 more
- tcerg1a: (Segmentation:14-19 somites, RNA in situ); (Gastrula:Bud, RNA in situ); 32 more
- cnbpa: (Segmentation:26+ somites, RNA in situ) PMID:15276211; (Cleavage:16-cell, RNA in situ) PMID:15276211; 17 more
- nkap: (Blastula:1k-cell, RNA in situ); (Cleavage:64-cell, RNA in situ); 32 more
- epha4a: (Segmentation:5-9 somites, RNA in situ) PMID:10725246; (Pharyngula:Prim-25, RNA in situ) PMID:14579372; 7 more
- rps16 (ribosomal protein S16): (Blastula:High, RNA in situ); (Pharyngula:Prim-15, RNA in situ); 32 more
- lhx3: (Pharyngula:Prim-5, RNA in situ) PMID:15229178; (Pharyngula:Prim-5, RNA in situ) PMID:14988429; 7 more
- sc5d: (Gastrula:Bud, RNA in situ); (Blastula:512-cell, RNA in situ); 32 more
- tnks1bp1: (Blastula:30%-epiboly, RNA in situ); (Blastula:256-cell, RNA in situ); 32 more
- maea: (Blastula:512-cell, RNA in situ); (Blastula:30%-epiboly, RNA in situ); 32 more
- mtfr2: (Gastrula:90%-epiboly, RNA in situ); (Gastrula:Shield, RNA in situ); 5 more
- wnt8b (wingless-type MMTV integration site family, member 8b): (Segmentation:10-13 somites, RNA in situ) PMID:17678853; (Gastrula:90%-epiboly, RNA in situ) PMID:12223403; 6 more
- eif1ad: (Cleavage:2-cell, RNA in situ); (Gastrula:90%-epiboly, RNA in situ); 32 more
- pbx4: (Gastrula:Shield, RNA in situ) PMID:10679934; (Gastrula:75%-epiboly, cDNA clone) PMID:10679934; 5 more
- synj2bp (synaptojanin 2 binding protein): (Hatching:Long-pec, RNA in situ); (Segmentation:10-13 somites, RNA in situ); 32 more
- tfdp1a (transcription factor Dp-1, a): (Gastrula:Shield, RNA in situ); (Blastula:256-cell, RNA in situ); 32 more
- mt2: (Gastrula:75%-epiboly, RNA in situ); (Gastrula:90%-epiboly, RNA in situ); 4 more
- sox9b: (Hatching:Long-pec, RNA in situ) PMID:14579386; (Hatching:Long-pec, RNA in situ) PMID:14699580; 7 more
- nkx2.4b: (Pharyngula:Prim-25, RNA in situ) PMID:12536323; (Hatching:Pec-fin, RNA in situ) PMID:14568547; 8 more
- atl3: (Segmentation:5-9 somites, RNA in situ); (Blastula:512-cell, RNA in situ); 32 more
- zbtb35: (Cleavage:4-cell, RNA in situ); (Hatching:Pec-fin, RNA in situ); 32 more
- rraga: (Blastula:High, RNA in situ); (Gastrula:50%-epiboly, RNA in situ); 32 more
- im:7153242: (Cleavage:4-cell, RNA in situ); (Cleavage:32-cell, RNA in situ); 32 more
- rcbtb1: (Pharyngula:Prim-15, RNA in situ); (Segmentation:14-19 somites, RNA in situ); 32 more
- clmpb: (Pharyngula:Prim-5, RNA in situ) PMID:22155368
- rbbp4: (Hatching:Pec-fin, RNA in situ); (Gastrula:50%-epiboly, RNA in situ); 33 more
- im:6912247: (Segmentation:14-19 somites, RNA in situ); (Cleavage:64-cell, RNA in situ); 32 more
- otx1: (Segmentation:10-13 somites, RNA in situ) PMID:11440248; (Gastrula:90%-epiboly, RNA in situ) PMID:15196956; 2 more
- rnf8 (ring finger protein 8, E3 ubiquitin protein ligase): (Segmentation:20-25 somites, RNA in situ); (Blastula:512-cell, RNA in situ); 32 more
- skap2: (Hatching:Long-pec, RNA in situ); (Segmentation:14-19 somites, RNA in situ); 32 more
- mob4: (Pharyngula:High-pec, RNA in situ); (Pharyngula:Prim-15, RNA in situ); 32 more
- zbtb2a (zinc finger and BTB domain containing 2a): (Gastrula:90%-epiboly, RNA in situ); (Segmentation:26+ somites, RNA in situ); 32 more
- ift70: (Cleavage:2-cell, RT-PCR) PMID:17761526
- pla2g12b: (Larval:Day 5, RNA in situ); (Hatching:Long-pec, RNA in situ); 1 more
- gtf2h3: (Gastrula:50%-epiboly, RNA in situ); (Cleavage:8-cell, RNA in situ); 32 more
- get3 (guided entry of tail-anchored proteins factor 3, ATPase): (Gastrula:75%-epiboly, RNA in situ); (Segmentation:20-25 somites, RNA in situ); 32 more
- im:7141599 (im:7141599): (Blastula:30%-epiboly, RNA in situ); (Segmentation:10-13 somites, RNA in situ); 32 more
- ccnb1: (Segmentation:5-9 somites, RNA in situ) PMID:16150706; (Pharyngula:Prim-5, RNA in situ) PMID:16150706
- cct2: (Cleavage:8-cell, RNA in situ); (Pharyngula:Prim-15, RNA in situ); 32 more
- snupn: (Hatching:Pec-fin, RNA in situ); (Blastula:High, RNA in situ); 32 more
- fam8a1b: (Gastrula:75%-epiboly, RNA in situ); (Blastula:Sphere, RNA in situ); 32 more
- magt1: (Blastula:1k-cell, RNA in situ); (Blastula:Dome, RNA in situ); 32 more
- im:6912147: (Cleavage:32-cell, RNA in situ); (Blastula:1k-cell, RNA in situ); 32 more
- foxi1 (forkhead box i1): (Gastrula:90%-epiboly, RNA in situ) PMID:15188428; (Gastrula:Germ-ring, RNA in situ) PMID:15262889; 6 more
- myo6b: (Larval:Protruding-mouth, RNA in situ) PMID:15282151; (Pharyngula:Prim-5, RNA in situ) PMID:15282151; 1 more
- ctdsp1: (Gastrula:75%-epiboly, RNA in situ); (Blastula:1k-cell, RNA in situ); 32 more
- csnk1da: (Segmentation:20-25 somites, RNA in situ); (Cleavage:64-cell, RNA in situ); 32 more
- spryd7a (SPRY domain containing 7a): (Segmentation:26+ somites, RNA in situ); (Zygote:1-cell, RNA in situ); 32 more
- guca1d: (Adult, RT-PCR) PMID:15486694
- wbp2nl: (Segmentation:14-19 somites, RNA in situ); (Gastrula:75%-epiboly, RNA in situ); 32 more
- calm2b: (Gastrula:Shield, RNA in situ); (Gastrula:50%-epiboly, RNA in situ); 4 more
- ugt2a2: (Pharyngula:Prim-15, RNA in situ); (Pharyngula:Prim-25, RNA in situ)
- nelfb: (Blastula:High, RNA in situ); (Blastula:Oblong, RNA in situ); 32 more
- lap3: (Segmentation:1-4 somites, RNA in situ); (Segmentation:5-9 somites, RNA in situ); 1 more
- igbp1: (Blastula:30%-epiboly, RNA in situ); (Zygote:1-cell, RNA in situ); 32 more
- atp2a2b: (Segmentation:1-4 somites, RNA in situ); (Segmentation:10-13 somites, RNA in situ); 1 more
- cyb5r2: (Pharyngula:Prim-5, RNA in situ); (Pharyngula:Prim-25, RNA in situ); 32 more
- tlr2 (toll-like receptor 2): (Adult, RT-PCR) PMID:16777275
- mat2aa (methionine adenosyltransferase 2Aa): (Larval:Day 5, RNA in situ); (Pharyngula:Prim-5, RNA in situ); 10 more
- sid4: (Segmentation:14-19 somites, RNA in situ); (Gastrula:Shield, RT-PCR) PMID:15936329; 1 more
- osbpl2b: (Pharyngula:Prim-25, RNA in situ); (Pharyngula:Prim-5, RNA in situ); 3 more
- gtf2h4: (Cleavage:2-cell, RNA in situ); (Blastula:128-cell, RNA in situ); 32 more
- faub: (Gastrula:75%-epiboly, RNA in situ); (Hatching:Pec-fin, RNA in situ); 32 more
- pard3ba: (Cleavage:32-cell, RNA in situ); (Cleavage:16-cell, RNA in situ); 32 more
- hsp70.1: (Larval:Protruding-mouth, RT-PCR) PMID:12210118; (Larval:Day 4, RT-PCR) PMID:12210118; 2 more
- phactr4b: (Hatching:Long-pec, RNA in situ); (Cleavage:64-cell, RNA in situ); 32 more
- ap2m1b: (Segmentation:26+ somites, RNA in situ); (Segmentation:20-25 somites, RNA in situ); 6 more
- eif4a1b: (Segmentation:10-13 somites, RNA in situ); (Pharyngula:Prim-25, RNA in situ); 33 more
- acp6: (Pharyngula:Prim-5, RNA in situ); (Blastula:128-cell, RNA in situ); 32 more
- cfb: (Adult, cDNA clone) PMID:8700167
- bicra: (Gastrula:Bud, RNA in situ); (Gastrula:75%-epiboly, RNA in situ); 4 more
- wu:fc51c12: (Cleavage:32-cell, RNA in situ); (Blastula:256-cell, RNA in situ); 32 more
- ube2na (ubiquitin-conjugating enzyme E2Na): (Pharyngula:Prim-15, RNA in situ); (Blastula:High, RNA in situ); 32 more
- ptprz1a: (Segmentation:26+ somites, RNA in situ); (Blastula:512-cell, RNA in situ); 32 more
- rpl37: (Gastrula:90%-epiboly, RNA in situ); (Gastrula:Shield, RNA in situ); 32 more
- pef1 (penta-EF-hand domain containing 1): (Blastula:Dome, RNA in situ); (Blastula:High, RNA in situ); 32 more
- zp2.2: (Adult, cDNA clone) PMID:11144219
- sox3 (SRY-box transcription factor 3): (Blastula:30%-epiboly, RNA in situ); (Gastrula:50%-epiboly, RNA in situ) PMID:15262889; 10 more
- mxra8a: (Segmentation:1-4 somites, RNA in situ); (Segmentation:5-9 somites, RNA in situ); 1 more
- im:7150393: (Cleavage:2-cell, RNA in situ); (Blastula:1k-cell, RNA in situ); 32 more
- ptch1: (Pharyngula:Prim-5, RNA in situ) PMID:12538521; (Larval:Day 5, in situ reporter) PMID:22627283
- uqcc2: (Segmentation:5-9 somites, RNA in situ); (Gastrula:Germ-ring, RNA in situ); 11 more
- cahz: (Segmentation:14-19 somites, RT-PCR) PMID:15937927
- adtrp1: (Blastula:128-cell, RNA in situ); (Pharyngula:Prim-5, RNA in situ); 32 more
- lrpprc: (Gastrula:Germ-ring, RNA in situ); (Gastrula:Shield, RNA in situ); 4 more
- arcn1b: (Pharyngula:Prim-15, RNA in situ); (Pharyngula:Prim-5, RNA in situ); 3 more
- smyhc1l: (Pharyngula:Prim-5, RT-PCR) PMID:12761854; (Segmentation:14-19 somites, RT-PCR) PMID:12761854; 21 more
- prickle1a: (Segmentation:14-19 somites, RNA in situ) PMID:12699626; (Segmentation:10-13 somites, cDNA clone) PMID:12699626; 7 more
- pif1 (PIF1 5'-to-3' DNA helicase homolog (S. cerevisiae)): (Gastrula:Bud, RNA in situ); (Pharyngula:Prim-5, RNA in situ) PMID:19278998; 5 more
- gtpbp2b: (Gastrula:75%-epiboly, RNA in situ); (Pharyngula:Prim-25, RNA in situ); 32 more
- tncb: (Adult, western) PMID:15234343
- bbc3: (Hatching:Long-pec, RNA in situ) PMID:18156805
- polrmt: (Blastula:256-cell, RNA in situ); (Hatching:Long-pec, RNA in situ); 32 more
- nono: (Cleavage:8-cell, RNA in situ); (Pharyngula:High-pec, RNA in situ); 32 more
- mest: (Larval:Day 5, northern) PMID:16263186; (Segmentation:26+ somites, northern) PMID:16263186; 20 more
- eef2b: (Blastula:512-cell, RNA in situ); (Gastrula:Shield, RNA in situ); 32 more
- agk: (Blastula:High, RNA in situ); (Blastula:128-cell, RNA in situ); 32 more
- cul1a: (Cleavage:32-cell, RNA in situ); (Blastula:1k-cell, RNA in situ); 32 more
- dnajc15: (Blastula:30%-epiboly, RNA in situ); (Pharyngula:Prim-15, RNA in situ); 32 more
- cryaa: (Adult, mass spec) PMID:18449354
- bsdc1: (Blastula:128-cell, RNA in situ); (Cleavage:4-cell, RNA in situ); 32 more
- wsb1: (Blastula:High, RNA in situ); (Gastrula:75%-epiboly, RNA in situ); 32 more
- bms1: (Cleavage:32-cell, RNA in situ); (Gastrula:50%-epiboly, RNA in situ); 32 more
- phc2a: (Segmentation:10-13 somites, RNA in situ) PMID:15707958; (Segmentation:5-9 somites, RNA in situ) PMID:15707958; 3 more
- saal1: (Pharyngula:High-pec, RNA in situ); (Segmentation:10-13 somites, RNA in situ); 32 more
- xkrx (XK related X-linked): (Segmentation:5-9 somites, RNA in situ); (Segmentation:1-4 somites, RNA in situ); 1 more
- npm3: (Gastrula:75%-epiboly, RNA in situ); (Gastrula:Shield, RNA in situ); 4 more
- thap12b: (Pharyngula:Prim-25, RNA in situ); (Cleavage:16-cell, RNA in situ); 32 more
- vps25: (Pharyngula:Prim-15, RNA in situ); (Pharyngula:High-pec, RNA in situ); 32 more
- ptch2: (Segmentation:14-19 somites, RNA in situ) PMID:16854974; (Pharyngula:Prim-15, RNA in situ) PMID:10049354; 9 more
- c1galt1lb: (Segmentation:26+ somites, RNA in situ); (Pharyngula:Prim-15, RNA in situ); 5 more
- arpc4: (Blastula:1k-cell, RNA in situ); (Blastula:High, RNA in situ); 32 more
- pcdh1a9: (Gastrula:50%-epiboly, immunohistochemistry) PMID:18602383; (Zygote:1-cell, immunohistochemistry) PMID:18602383; 42 more
- zgc:152830 (zgc:152830): (Pharyngula:Prim-5, RNA in situ); (Segmentation:14-19 somites, RNA in situ)
- gabpa: (Blastula:Sphere, RNA in situ); (Gastrula:90%-epiboly, RNA in situ); 32 more
- irf4b: (Segmentation:14-19 somites, RNA in situ)
- fbp1b: (Segmentation:14-19 somites, RNA in situ)
- etv6: (Segmentation:10-13 somites, RNA in situ); (Zygote:1-cell, RNA in situ); 32 more
- arhgef1 (Rho guanine nucleotide exchange factor 1): (Gastrula:Shield, RNA in situ); (Gastrula:90%-epiboly, RNA in situ); 4 more
- myo5ab (myosin VAb): (Gastrula:Shield, RNA in situ); (Blastula:Dome, RNA in situ); 32 more
- ift38: (Cleavage:4-cell, RNA in situ); (Blastula:Sphere, RNA in situ); 32 more
- ptger4b (prostaglandin E receptor 4 (subtype EP4) b): (Pharyngula:Prim-25, RT-PCR) PMID:17579056; (Pharyngula:Prim-5, RT-PCR) PMID:17579056; 3 more
- mcoln1a: (Blastula:1k-cell, RNA in situ); (Gastrula:Bud, RNA in situ); 32 more
- si:ch73-52f24.4: (Pharyngula:Prim-25, RNA in situ); (Pharyngula:Prim-15, RNA in situ)
- pemt: (Blastula:Sphere, RNA in situ); (Cleavage:16-cell, RNA in situ); 32 more
- tnpo3: (Gastrula:50%-epiboly, RNA in situ); (Segmentation:1-4 somites, RNA in situ); 32 more
- prpf38b: (Pharyngula:Prim-15, RNA in situ); (Blastula:256-cell, RNA in situ); 32 more
- ppm1g: (Gastrula:Bud, RNA in situ); (Gastrula:Germ-ring, RNA in situ); 7 more
- rbm19: (Blastula:Oblong, RNA in situ); (Zygote:1-cell, RNA in situ); 32 more
- gale: (Blastula:Sphere, RNA in situ); (Blastula:High, RNA in situ); 32 more
- gar1: (Segmentation:26+ somites, RNA in situ); (Segmentation:5-9 somites, RNA in situ); 32 more
- cox7c: (Cleavage:4-cell, RNA in situ); (Gastrula:50%-epiboly, RNA in situ); 32 more
- yars1: (Blastula:30%-epiboly, RNA in situ); (Cleavage:2-cell, RNA in situ); 32 more
- entrep1: (Cleavage:32-cell, RNA in situ); (Cleavage:2-cell, RNA in situ); 32 more
- flii: (Hatching:Long-pec, RNA in situ); (Blastula:Sphere, RNA in situ); 32 more
- si:ch211-220m17.5 (si:ch211-220m17.5): (Gastrula:50%-epiboly, RNA in situ); (Segmentation:14-19 somites, RNA in situ); 32 more
- spns1: (Pharyngula:High-pec, RNA in situ); (Larval:Day 5, RNA in situ); 1 more
- col1a2: (Pharyngula:Prim-15, RT-PCR) PMID:12234667; (Segmentation:20-25 somites, RNA in situ) PMID:12234667; 12 more
- stard3: (Segmentation:14-19 somites, RNA in situ); (Segmentation:1-4 somites, RNA in situ); 33 more
- im:7149561: (Blastula:1k-cell, RNA in situ); (Gastrula:50%-epiboly, RNA in situ); 32 more
- slc35e1: (Blastula:128-cell, RNA in situ); (Blastula:30%-epiboly, RNA in situ); 32 more
- tp73: (Larval:Protruding-mouth, RNA in situ) PMID:12859970; (Adult, immunohistochemistry) PMID:12859970; 40 more
- nek4: (Pharyngula:Prim-25, RNA in situ); (Blastula:256-cell, RNA in situ); 32 more
- fyna: (Blastula:High, western) PMID:16112104; (Blastula:30%-epiboly, western) PMID:16112104; 5 more
- nelfcd: (Cleavage:16-cell, RNA in situ); (Blastula:30%-epiboly, RNA in situ); 32 more
- tcf3a: (Pharyngula:Prim-25, RNA in situ); (Blastula:1k-cell, RNA in situ); 32 more
- lhfpl6: (Gastrula:50%-epiboly, RNA in situ); (Gastrula:75%-epiboly, RNA in situ); 4 more
- hat1 (histone acetyltransferase 1): (Segmentation:14-19 somites, RNA in situ)
- vit: (Blastula:128-cell, RNA in situ); (Blastula:256-cell, RNA in situ); 32 more
- ftr65: (Pharyngula:Prim-5, RNA in situ); (Gastrula:Germ-ring, RNA in situ); 32 more
- sdhdb (succinate dehydrogenase complex, subunit D, integral membrane protein b): (Cleavage:8-cell, RNA in situ); (Cleavage:2-cell, RNA in situ); 32 more
- wipf3: (Pharyngula:Prim-15, RNA in situ); (Pharyngula:Prim-25, RNA in situ); 1 more
- im:6912635: (Blastula:30%-epiboly, RNA in situ); (Zygote:1-cell, RNA in situ); 32 more
- ptgs2a: (Hatching:Long-pec, western) PMID:16699180; (Larval:Protruding-mouth, RNA in situ) PMID:16699180; 3 more
- mapkapk2a: (Pharyngula:Prim-15, RNA in situ); (Hatching:Long-pec, RNA in situ); 32 more
- mixl1: (Gastrula:90%-epiboly, RNA in situ) PMID:14710191; (Gastrula:50%-epiboly, RNA in situ) PMID:11807021; 6 more
- im:7156665: (Cleavage:64-cell, RNA in situ); (Segmentation:1-4 somites, RNA in situ); 32 more
- srsf5a: (Pharyngula:Prim-15, RNA in situ); (Cleavage:16-cell, RNA in situ); 32 more
- sox17: (Hatching:Long-pec, RNA in situ) PMID:12645931; (Gastrula:50%-epiboly, RNA in situ) PMID:11807021; 16 more
- trappc1: (Segmentation:14-19 somites, RNA in situ); (Cleavage:16-cell, RNA in situ); 32 more
- hsd17b1: (Adult, RT-PCR) PMID:15026171
- ptges3a: (Gastrula:50%-epiboly, RNA in situ); (Segmentation:26+ somites, RT-PCR) PMID:17000094; 57 more
- pcdh1a7: (Blastula:Sphere, immunohistochemistry) PMID:18602383; (Juvenile:Days 45-89, immunohistochemistry) PMID:18602383; 42 more
- myo6a: (Larval:Protruding-mouth, RNA in situ) PMID:15282151; (Larval:Day 5, immunohistochemistry) PMID:15282151; 3 more
- alpl: (Larval:Day 5, RNA in situ) PMID:16322560
- nob1: (Segmentation:1-4 somites, RNA in situ); (Cleavage:8-cell, RNA in situ); 32 more
- si:dkey-27i16.2: (Pharyngula:High-pec, RNA in situ); (Segmentation:10-13 somites, RNA in situ); 4 more
- isl1a: (Segmentation:20-25 somites, RNA in situ) PMID:12702659; (Segmentation:20-25 somites, RNA in situ) PMID:14522874; 17 more
- ptprub: (Pharyngula:Prim-5, RNA in situ) PMID:15226256; (Segmentation:10-13 somites, RNA in situ) PMID:15226256
- vamp8: (Segmentation:10-13 somites, RNA in situ); (Segmentation:1-4 somites, RNA in situ); 1 more
- manea: (Gastrula:Bud, RNA in situ); (Pharyngula:Prim-25, RNA in situ); 32 more
- mob1ba: (Pharyngula:Prim-25, RNA in situ); (Segmentation:10-13 somites, RNA in situ); 32 more
- gata1a: (Segmentation:14-19 somites, RNA in situ) PMID:15314655; (Segmentation:14-19 somites, RNA in situ) PMID:15085134; 52 more

Identifier: ZFA:0001093
Parent terms: is a independent continuant; is a zebrafish anatomical entity
